ZK185.1 (C2H2-type domain-containing protein;Coiled-coil domain-containing protein 52)
Caenorhabditis elegans, GTRD 18.06

Method: at least one ChIP-seq meta-cluster of the factor in the promoter, -1000 to +100 bp from the transcription start site

Bound genes (1779):
21ur-10121, 21ur-10291, 21ur-10433, 21ur-10547, 21ur-10560, 21ur-10649, 21ur-10803, 21ur-10851, 21ur-10890, 21ur-10927, 21ur-10941, 21ur-11090, 21ur-11151, 21ur-11261, 21ur-11359, 21ur-11419, 21ur-11529, 21ur-11574, 21ur-11631, 21ur-12119, 21ur-12279, 21ur-12485, 21ur-12496, 21ur-1261, 21ur-12745,
21ur-12748, 21ur-12759, 21ur-12807, 21ur-12930, 21ur-13, 21ur-13029, 21ur-13202, 21ur-13256, 21ur-13268, 21ur-13318, 21ur-13331, 21ur-13371, 21ur-13444, 21ur-13616, 21ur-13723, 21ur-13751, 21ur-138, 21ur-13979, 21ur-14023, 21ur-14027, 21ur-14051, 21ur-14318, 21ur-14492, 21ur-14870, 21ur-15099,
21ur-15210, 21ur-15384, 21ur-15409, 21ur-15447, 21ur-1645, 21ur-1894, 21ur-220, 21ur-2298, 21ur-2361, 21ur-2469, 21ur-2888, 21ur-3160, 21ur-356, 21ur-3653, 21ur-3718, 21ur-4078, 21ur-4225, 21ur-4616, 21ur-4887, 21ur-4999, 21ur-5229, 21ur-5279, 21ur-5470, 21ur-5535, 21ur-5629,
21ur-5743, 21ur-5791, 21ur-5867, 21ur-6072, 21ur-6245, 21ur-6356, 21ur-6489, 21ur-6544, 21ur-6576, 21ur-6749, 21ur-7009, 21ur-7265, 21ur-7544, 21ur-789, 21ur-8108, 21ur-8209, 21ur-8258, 21ur-8401, 21ur-8450, 21ur-8564, 21ur-8627, 21ur-865, 21ur-8796, 21ur-8859, 21ur-8889,
21ur-9015, 21ur-9042, 21ur-9115, 21ur-9355, 21ur-944, 21ur-9650, 21ur-9818, aat-3, acdh-13, acin-1, aco-1, aco-2, acs-19, act-5, adm-4, adr-1, adss-1, agt-2, AH9.7, ahsa-1, ajm-1, aka-1, akap-17A, algn-13, algn-14,
allo-1, anmt-1, apb-1, app-1, apy-1, aqp-9, arf-1, arp-11, arrd-19, arv-1, asb-2, asg-2, ash-2, atad-3, atf-4, atf-6, atfs-1, atp-1, atp-5, attf-2, atx-2, B0024.11, B0035.3, B0205.9, B0212.t1,
B0228.t1, B0244.t2, B0285.3, B0334.12, B0350.73, B0350.t1, B0361.13, B0393.10, B0393.12, B0464.6, B0464.9, B0495.9, B0511.17, B0523.6, B0546.4, bag-1, bath-36, bath-42, bet-2, bir-1, bli-6, bmy-1, bop-1, brc-1, btf-1,
C01B10.9, C01B9.5, C01C4.5, C01G10.10, C01G10.7, C01G10.9, C02B4.3, C02B4.8, C02B4.t1, C02B4.t2, C02F12.t1, C03A3.8, C03A3.t1, C03B1.16, C03F11.4, C03F11.t1, C04A11.t1, C04A2.11, C04A2.t1, C04C11.8, C04E7.7, C04E7.t1, C04G6.12, C05C10.3, C05C9.t1,
C05C9.t2, C05D2.16, C05D2.17, C05E7.t1, C05E7.t2, C05E7.t3, C05H8.3, C05H8.4, C06A1.9, C06A5.3, C06A6.14, C06A6.2, C06G1.t1, C07A9.14, C07E3.15, C07H6.2, C08D8.3, C08D8.6, C08F8.13, C08F8.9, C09B7.2, C09B9.80, C09B9.t1, C09E7.7, C09G1.2,
C10C6.8, C11E4.8, C11E4.t1, C11G10.3, C11G10.t1, C12C8.t1, C12C8.t6, C13G3.6, C13G3.8, C14A11.9, C14B9.10, C14B9.13, C14B9.14, C14B9.t1, C14B9.t2, C14C10.8, C14F11.14, C14F11.26, C14F11.29, C14F11.31, C14F11.t1, C15H11.11, C16A3.11, C16A3.15, C16B8.3,
C16B8.t1, C16B8.t2, C16B8.t3, C16C10.4, C16C2.7, C16D9.11, C16D9.14, C16D9.t3, C16H3.6, C16H3.7, C16H3.t1, C17C3.22, C17C3.23, C17G10.14, C17H12.2, C17H12.32, C17H12.35, C17H12.36, C18A11.13, C18B12.4, C18B12.9, C18B2.4, C24G6.10, C24G6.12, C24H11.13,
C24H11.2, C24H11.t1, C24H12.4, C25A1.1, C25A1.16, C25F6.1, C25F6.23, C25F6.6, C25F6.t2, C25F6.t3, C25F6.t4, C26B2.7, C26G2.7, C26G2.t1, C27A2.10, C27A2.t1, C27C12.1, C27C12.4, C27F2.9, C27H5.9, C27H6.5, C28A5.10, C28A5.7, C28A5.9, C28A5.t3,
C28G1.10, C28G1.2, C28G1.7, C28G1.8, C28G1.9, C28G1.t1, C28G1.t2, C28G1.t3, C28G1.t4, C28G1.t5, C29F7.t2, C30C11.14, C30E1.t1, C32D5.8, C33G3.12, C33G3.t2, C34B7.1, C34C12.2, C34G6.13, C35B8.6, C36A4.12, C36B1.16, C36E6.2, C36E8.11, C37A2.8,
C37A2.t1, C37C3.16, C37C3.2, C37C3.9, C38C6.9, C38C6.t1, C39D10.17, C39D10.t2, C40C9.6, C40C9.8, C40C9.t1, C40H5.13, C40H5.t1, C41C4.11, C41C4.15, C41C4.9, C42D8.14, C42D8.t1, C45B11.8, C45B11.9, C45G9.11, C45G9.2, C46C2.12, C46C2.8, C47C12.8,
C47E8.4, C47G2.3, C47G2.4, C47G2.6, C48C5.t2, C49A9.10, C49F5.t1, C49H3.14, C50B6.3, C50F4.4, C51F7.3, C51F7.4, C52E12.t1, C52E12.t2, C52E12.t3, C52E4.14, C52E4.8, C52G5.t1, C53B4.3, C53B7.8, C53C7.t1, C53C7.t2, C55A6.1, C55A6.10, C56C10.15,
calu-2, cap-2, cash-1, cav-2, cbp-1, ccar-1, cct-1, cct-8, ccz-1, cdc-48.1, cdc-6, cdgs-1, cdk-9, cebp-1, cec-5, ced-5, cee-1, cel-1, cept-2, cert-1, cest-5.1, cfim-1, cgh-1, chd-1, chd-7,
chmp-7, chst-1, cids-2, citk-2, clec-126, clh-5, clpp-1, cls-2, clsp-1, clu-1, cmtr-1, cnk-1, coa-3, cogc-2, col-185, col-38, col-63, copd-1, copz-1, coq-5, cox-14, cox-5A, cox-5B, cox-6B, cpf-2,
cpn-3, cpr-9, cpsf-1, cpt-2, cpz-1, crt-1, csb-1, ctf-4, cul-4, cutl-23, cwf-19L1, cyb-1, cyc-1, cyc-2.1, cyn-1, cyn-10, cyn-4, cyn-7, cyp-43A1, czw-1, D1005.10, D1005.4, D1007.20, D1007.22, D1009.7,
D1009.t1, D1009.t2, D1046.11, D1046.6, D1046.t1, D2021.5, D2021.6, D2096.7, dad-1, dagl-2, dao-5, dap-1, dbt-1, dcp-66, ddp-1, ddx-23, dhhc-10, dhhc-4, dhs-25, dhs-6, dhs-8, DL2.1, DL2.2, dlst-1, dnj-11,
dnj-12, dnj-13, dnj-14, dnj-19, dnj-28, dnj-9, dnsn-1, dpm-3, dpy-22, dpy-23, drr-2, dscc-1, E02D9.1, E02H1.1, E03E2.2, E03E2.t1, E03E2.t3, E04F6.6, ears-2, eas-1, eat-16, ecps-1, edc-4, eef-1A.1, eef-1A.2,
eef-1B.1, eef-1G, eef-2, eel-1, eelo-2, egg-5, egl-30, egrh-2, ehbp-1, ehs-1, eif-2Bbeta, eif-2Bdelta, eif-3.B, eif-3.C, eif-3.E, ekl-1, ekl-4, ekl-6, emb-1, enee-1, epg-4, epg-5, epg-6, epg-7, epg-8,
epg-9, epn-1, erfa-1, erh-1, exoc-7, exos-8, exos-9, F01D4.5, F01D5.12, F01D5.14, F01G12.15, F01G12.t1, F01G4.6, F02D10.11, F02D10.12, F02D10.14, F02D10.t2, F02E8.4, F02E9.5, F02H6.72, F02H6.t1, F07H5.5, F08B6.1, F08G2.13, F08G2.5,
F08G5.18, F08G5.3, F08G5.t1, F08G5.t2, F08G5.t3, F09E5.11, F09E5.18, F09E5.3, F09E5.9, F09G2.14, F09G2.2, F10E9.11, F10E9.4, F10E9.5, F10E9.7, F10G7.9, F11A1.t1, F11A1.t2, F11A10.9, F12D9.5, F12D9.7, F12D9.t2, F12D9.t3, F12D9.t4, F12F6.11,
F12F6.17, F13A7.14, F13E6.1, F13G3.10, F13H8.2, F14B4.t1, F14F7.6, F14F7.t1, F15A8.17, F15A8.19, F15A8.t1, F15A8.t2, F15B9.14, F15B9.t1, F17A2.t1, F17C11.15, F17E5.2, F17H10.1, F17H10.8, F17H10.t1, F18C5.13, F18C5.t1, F18G5.t1, F18G5.t2, F19C6.4,
F19H6.t1, F20D12.12, F21C3.t1, F21D5.7, F22B3.16, F22B7.16, F22B7.t1, F22B7.t5, F22E12.10, F22E12.9, F22F1.6, F22F1.7, F22F1.8, F22F1.9, F22F1.t6, F22F1.t8, F22F1.t9, F23D12.t1, F23D12.t2, F25B4.4, F25D1.11, F25E5.1, F25F6.3, F25F6.4, F25F6.t1,
F25F6.t2, F25G6.9, F25H2.15, F25H9.7, F26E4.14, F26E4.16, F26F2.7, F26F4.14, F26F4.8, F26F4.9, F26G1.1, F27D4.4, F27D4.7, F27D9.9, F28D1.13, F28F8.12, F28F8.t3, F28H6.8, F28H6.t2, F28H6.t3, F28H6.t5, F28H6.t6, F29B9.11, F31B12.3, F31B12.6,
F31B12.t1, F31D4.2, F31F7.5, F31F7.6, F32A11.1, F32A6.12, F32A6.t1, F32B4.t1, F32B5.9, F32D8.13, F32D8.14, F32D8.5, F32E10.10, F32H2.10, F33C8.7, F33C8.9, F33D11.15, F33D11.t2, F34H10.7, F34H10.t1, F35A5.10, F35A5.t1, F35D11.4, F35F10.1, F35H8.10,
F35H8.t1, F36A2.7, F36A2.9, F36H1.13, F36H1.17, F38A5.2, F38B7.3, F38E11.10, F38E11.14, F38E11.9, F38E9.8, F38G1.5, F38G1.t1, F38G1.t2, F39B2.14, F39C12.1, F39G3.3, F40B5.2, F40F11.3, F40F11.5, F40F11.6, F41A4.3, F41A4.t1, F41H10.4, F42A10.12,
F42A10.t1, F42A10.t2, F42D1.t1, F42F12.14, F42F12.t1, F42G10.4, F42G10.t1, F43C9.5, F43C9.t1, F43E12.1, F43E12.6, F43E12.t1, F44A2.10, F44A2.t1, F44B9.11, F44E2.8, F44E2.9, F44E5.4, F44E5.5, F44E7.17, F44E7.4, F44E7.9, F45D3.10, F45G2.12, F45G2.t1,
F46B6.15, F46E10.13, F46G11.11, F46G11.14, F46G11.19, F46G11.t1, F46G11.t2, F47E1.13, F47E1.t1, F47G4.9, F47G6.t1, F48A11.4, F48E3.t1, F49C5.14, F49C5.15, F49C5.t2, F49C5.t4, F52C9.10, F52C9.t1, F52D10.12, F52D10.7, F52E10.7, F52E10.t5, F52H2.10, F52H2.14,
F52H2.t1, F52H2.t2, F53F8.10, F53F8.t1, F53H4.4, F54C9.12, F54C9.14, F54C9.16, F54C9.17, F54D5.18, F54D5.22, F54D5.9, F54E7.10, F54E7.11, F54F7.13, F54F7.t1, F54F7.t2, F54H12.9, F55F3.6, F55F3.8, F55F3.t2, F55G1.20, F55G7.1, F55G7.6, F55G7.t1,
F55G7.t2, F56A8.10, F56F3.10, F56F3.11, F56F3.t1, F56G4.6, F57A10.2, F57B10.17, F57C2.5, F57F5.7, F57F5.t1, F57G8.12, F57G8.t1, F57G8.t4, F58D5.t1, F58F12.1, F58G1.11, F58G1.12, F59A6.11, F59A7.8, F59C12.10, F59C12.11, F59C12.7, F59C12.9, F59C12.t2,
F59C12.t3, F59C6.15, F59C6.18, F59C6.19, fahd-1, famh-136, fbxb-58, fbxb-72, fbxb-85, fbxl-2, fib-1, fil-2, fip-1, fkb-1, fkb-2, fkb-6, fli-1, flp-23, frm-10, ftt-2, fubl-2, fust-1, gad-1, gcy-33, gcy-35,
gex-3, gfi-3, gfm-1, gfrl-1, gldi-8, glit-1, glr-6, gly-13, gly-5, gly-9, gmeb-1, gmps-1, gna-1, gob-1, gpa-7, gpap-1, gst-27, H06A10.3, H06A10.t1, H09I01.2, H09I01.4, H35N09.3, H35N09.t1, H35N09.t2, H41C03.3,
hach-1, haf-3, har-1, hat-1, hcp-3, hcp-6, hda-11, hda-6, hex-3, him-17, his-37, his-61, his-62, hlh-30, hmg-6, hmgs-1, hpo-9, hpr-17, hpr-9, hrg-1, hrpa-1, hrpf-2, hrpk-1, hrpr-1, hrpu-1,
hsp-110, hsp-60, hsp-90, hsr-9, hst-2, hst-6, htz-1, hxk-2, hyls-1, icd-1, icd-2, idhg-1, idpp-5, ifet-1, iff-2, ify-1, ile-2, ima-2, imb-1, imp-3, ins-39, intk-1, ints-2, ints-4, ints-9,
ipla-6, ire-1, jhdm-1, jmjd-1.2, jun-1, K01A12.9, K01A12.t2, K01A12.t4, K01A12.t5, K01G5.10, K02A4.4, K02A4.9, K02A4.t1, K02A6.3, K02B12.11, K02B12.t1, K02C4.2, K02C4.7, K02C4.8, K02D7.8, K02D7.t1, K02E11.13, K02E11.t1, K03B8.18, K03B8.t1,
K04A8.t2, K04A8.t3, K04C2.10, K04C2.11, K04C2.t1, K04C2.t3, K04F10.1, K04G7.1, K05C4.2, K05C4.7, K05G3.t1, K06A4.13, K06A4.t1, K06G5.6, K07A1.19, K07A1.t1, K07C10.2, K07C10.5, K07C10.6, K07C10.t1, K07C5.11, K07C5.13, K07C5.3, K07D4.2, K08B12.6,
K08B12.7, K08B5.4, K08B5.5, K08B5.t1, K08B5.t2, K08F11.6, K08F11.7, K09A11.t1, K09C8.11, K09C8.t1, K09D9.1, K09E9.1, K09E9.5, K09H11.16, K09H11.9, K10B2.4, K10C8.5, K10C8.t1, K10D2.5, K10H10.11, K10H10.14, K11E4.10, K11E4.11, K11E4.7, K11E4.9,
K11E4.t1, K11E4.t2, K11E4.t3, K11E4.t6, K11H12.12, K11H12.13, K11H12.8, K11H3.11, K11H3.9, K11H3.t2, K12H4.5, kel-3, klp-18, knl-2, kvs-3, lap-2, larp-1, latd-1, lcmt-1, ldp-1, lec-6, lep-2, let-630, lev-9, lgc-11,
lias-1, lig-4, lin-23, lin-35, lin-36, lin-45, lin-53, lin-54, lin-59, lin-9, linc-153, linc-27, linc-78, linc-81, linc-91, linc-92, lir-3, lmtr-3, lpd-6, lpd-9, lron-10, lrpr-1, ltd-1, M01E5.8, M01E5.t1,
M02B7.2, M02F4.t1, M02F4.t2, M03C11.3, M03D4.78, M106.6, M117.11, M117.12, M163.11, M163.12, M163.13, M163.15, M163.20, M163.t2, M88.10, madd-3, mans-3, mask-1, mcm-10, mcrs-1, mdt-1.2, mdt-18, mdt-19, mdt-22, mekk-3,
melo-2, mesp-1, metl-1, metr-1, mex-1, mff-2, mfsd-13.1, mgrn-1, mib-1, mics-1, micu-3, mif-3, mif-4, mig-38, mig-5, mir-2214, mir-353, mir-354, mir-51, mir-53, mir-5549, mir-8186.2, mlcd-1, mlk-1, mma-1,
mog-3, mog-4, mom-1, mppb-1, mpz-3, mpz-5, mrck-1, mre-11, mrpl-12, mrpl-18, mrpl-23, mrpl-28, mrpl-55, mrpr-1, mrps-16, mrps-21, mrps-35, mrps-7, mtcu-2, mtm-3, mtx-1, mut-15, mys-1, nas-10, nasp-2,
nbet-1, ndab-2, ndk-1, nduc-2, nduf-11, ndx-6, nep-26, nfm-1, nfx-1, ngat-1, nhl-2, nhr-135, nhr-142, nhr-255, nhr-47, nhr-49, nhr-57, nhr-68, nhr-69, nipi-3, nmad-1, nol-10, nol-56, nol-58, nola-3,
nos-3, nosr-1, npp-13, npp-14, npp-18, npp-3, npp-6, nra-2, nrde-2, nsf-1, nspc-17, nstp-10, ntl-11, ntl-2.1, nxf-1, nxt-1, ogt-1, orc-5, otub-2, pabp-2, pafo-1, pak-2, par-5, pas-4, pck-2,
pcn-1, pcrg-1, pde-12, pdhk-2, pdi-3, pdi-6, pdtf-1, perm-3, pfd-1, pfd-4, pfd-5, pfd-6, phf-34, phip-1, phka-1, phm-2, pho-11, piit-1, pinn-1, pir-2, plrg-1, pms-2, pola-1, ppcd-1, pph-4.1,
ppk-3, ppm-1.A, ppm-1.G, pptr-2, pqn-27, pqn-51, pqn-59, pqn-70, prp-19, prp-40, prp-8, prpf-4, psf-1, puf-9, R01H5.2, R01H5.t1, R03E9.7, R03G5.6, R03G8.4, R04D3.t2, R04D3.t3, R04E5.13, R04E5.14, R04E5.t2, R04E5.t3,
R06C1.4, R07E5.16, R09E10.15, R09E10.8, R09E10.t1, R106.6, R106.8, R107.5, R10D12.13, R10E11.10, R11.t1, R11.t2, R11.t3, R12C12.13, R12C12.6, R12C12.8, R12E2.13, R12E2.18, R13A5.7, R151.11, R151.12, R160.11, R166.2, R53.11, R53.4,
R53.9, rab-7, rae-1, ragc-1, ran-5, rbbp-5, rbd-1, rbg-3, rbm-25, rde-2, rde-4, rde-8, rfc-4, rfgp-1, rfp-1, rga-2, rga-3, rga-8, rheb-1, rict-1, rnf-121, rom-4, rpa-2, rpac-19, rpb-11,
rpb-3, rpl-11.2, rpl-12, rpl-13, rpl-14, rpl-15, rpl-18A, rpl-21, rpl-22, rpl-23, rpl-23A.2, rpl-24, rpl-29, rpl-3, rpl-35, rpl-36, rpl-37A, rpl-38, rpl-41.2, rpl-5, rpl-6, rpl-7A, rpn-11, rpn-3, rpr-1,
rps-10, rps-11, rps-12, rps-13, rps-14, rps-15, rps-19, rps-20, rps-23, rps-26, rps-28, rps-3A, rps-4, rpsa-1, rsl-24D1, rsp-1, rsp-2, rsp-6, rsu-1, rtcb-1, rte-1, rte-2, rte-3, rtw-5, rtw-6,
ruvb-1, ruvb-2, sahd-1, sar-1, sas-4, sas-5, sax-2, scc-2, sco-1, scpl-3, scpr-1, scyl-1, sdc-2, sdha-1, sdz-1, sec-12, sec-15, sec-3, sec-61.B, sec-61.G, sel-10, selt-1.1, serp-1.1, set-16, set-2,
set-21, set-26, set-4, sfxn-1.2, simr-1, sir-2.2, ska-1, ska-3, slc-25A42, slc-9B.2, slrp-1, sls-2.1, sls-2.2, sls-2.4, sls-2.8, sls-2.9, sluh-7, sma-2, smc-3, smc-5, sms-2, smu-1, smu-2, snb-1, snr-1,
snr-4, snrp-3, snu-66, snx-13, sor-3, spas-1, spat-1, spcs-3, spd-2, spd-5, spe-39, spe-48, spgt-1, spig-18, spk-1, spn-4, spp-26, spp-5, sqd-1, sqv-3, srd-44, srdf-3, sre-1, sre-23, srh-16,
srh-2, srh-89, srpa-68, srpr-1.1, ssup-72, stn-2, suco-1, suf-1, sup-24, sup-35, sup-5, sup-6, sup-7, supr-1, swp-1, sws-1, swsn-6, syf-2, sym-4, symk-1, T01B4.4, T01B4.7, T01B4.8, T01B4.t1, T01B4.t2,
T01B4.t4, T01C1.9, T01C1.t1, T02E1.9, T03F7.14, T03F7.8, T04A8.17, T04C10.7, T04C10.8, T04C10.9, T04D3.10, T04D3.5, T04D3.t1, T04D3.t2, T04D3.t3, T04D3.t4, T04F8.2, T05A12.3, T05A12.4, T06C12.16, T06D8.11, T06D8.13, T06D8.17, T06H11.20, T06H11.t1,
T07E3.4, T07F10.3, T07H6.t2, T08A9.15, T08A9.t1, T08B2.13, T08B2.14, T08B2.t1, T09B4.t1, T09B4.t2, T09F3.4, T10B9.11, T10B9.12, T13C5.6, T14B4.3, T14B4.t1, T14F9.13, T14F9.t1, T14G11.1, T15B12.t1, T16D1.t1, T18D3.t1, T19B4.8, T19B4.9, T19C3.11,
T20B12.12, T20F7.1, T22F3.t2, T22F3.t3, T23F6.3, T23G11.11, T23G11.12, T23H4.t1, T24B8.12, T24B8.7, T24H10.1, T24H10.11, T25B6.10, T25B6.t2, T25E4.3, T25E4.t1, T26A8.6, T26C11.t1, T26G10.1, T27A3.12, T27A3.9, T27A8.8, T27D1.4, T28B4.14, T28B4.t1,
T28B8.1, T28C12.t1, T28F4.1, taf-11.3, taf-12, taf-4, tag-124, tag-322, tag-325, tag-340, tag-65, tag-72, tasp-1, tba-2, tbg-1, teg-1, tent-5, thoc-3, thoc-5, thoc-7, tif-1A, tim-1, timm-17B.1, tmem-107, tofu-1,
tomm-20, tomm-7, top-2, tos-1, tpp-2, trap-2, trap-3, tre-1, trm-1, tsn-1, tsr-2, ttc-7, tub-2, tufm-2, twf-2, twk-10, twk-5, tyr-3, uba-1, ubc-3, ubc-6, ubc-7, ubc-9, ubl-5, ubql-1,
ucr-2.1, ucr-2.2, ufd-3, ufm-1, uggt-1, ugtp-1, unc-108, unc-112, unc-115, unc-14, unc-16, unc-23, unc-60, unc-85, uncp-18, uri-1, urm-1, usp-4, usp28, VC5.2, VF15C11L.1, VF15C11L.2, vha-1, vha-12, vha-16,
vha-8, vig-1, vpr-1, vps-25, vps-32.1, vps-33.1, vps-33.2, vps-37, vps-39, vps-51, vps-72, W01C9.6, W01D2.3, W01D2.8, W01G7.4, W01H2.11, W02C12.4, W02F12.11, W02H3.t1, W03C9.5, W03C9.9, W03F8.4, W03G11.t1, W03H9.2, W04C9.4,
W04D2.14, W04D2.4, W04D2.7, W05B2.8, W06B11.7, W06B11.9, W07G4.11, W08G11.6, W09B6.4, W09D6.10, W09D6.t1, W09D6.t2, W10G11.t1, W10G11.t2, wapl-1, WBGene00016041, WBGene00195249, wbp-4, wdr-12, wdr-23, wdr-46, wdr-5.3, wee-1.3, wht-3, wip-1,
wrm-1, wrt-3, wshc-2, wshc-4, wve-1, wwp-1, xpa-1, xpo-3, xpo-7, Y105C5A.1268, Y105C5A.1272, Y105C5B.t1, Y105C5B.t2, Y105C5B.t3, Y105C5B.t4, Y106G6H.16, Y17G9B.5, Y18D10A.3, Y18D10A.4, Y22D7AL.10, Y23H5B.10, Y23H5B.7, Y24D9A.10, Y24D9A.9, Y24F12A.1,
Y34B4A.15, Y37A1B.334, Y37A1B.t1, Y37B11A.5, Y37E3.20, Y37E3.29, Y38A10A.10, Y38A10A.8, Y38E10A.22, Y38E10A.24, Y38E10A.t1, Y38F2AR.16, Y39A1A.21, Y39A1A.22, Y39A1A.29, Y39A1A.t1, Y39B6A.43, Y39G8B.2, Y40C5A.16, Y40C5A.17, Y41C4A.22, Y41D4A.4, Y41D4A.6, Y41D4B.4, Y41E3.459,
Y43B11AR.7, Y43D4A.5, Y43D4A.t1, Y43D4A.t2, Y43F8B.2, Y47D3A.1, Y47H9C.14, Y47H9C.8, Y48A6C.4, Y48B6A.21, Y48G1C.8, Y49A3A.3, Y49F6B.8, Y4C6B.3, Y4C6B.98, Y4C6B.t1, Y51H4A.t4, Y51H4A.t5, Y51H7BR.9, Y51H7BR.t1, Y53C10A.17, Y53C10A.18, Y53C12B.1, Y53F4B.47, Y53F4B.48,
Y53G8AM.8, Y54G11A.2, Y54G2A.45, Y54G2A.70, Y54G2A.t3, Y55F3AR.2, Y55F3BR.16, Y55F3BR.6, Y55F3BR.t1, Y57G11B.4, Y57G11B.t1, Y57G11C.3, Y59E1B.5, Y59E1B.t2, Y59E9AL.36, Y62F5A.12, Y64H9A.1, Y65A5A.25, Y65A5A.26, Y65A5A.t1, Y65A5A.t2, Y65A5A.t4, Y65B4BR.10, Y67A10A.14, Y69A2AR.38,
Y70C5A.5, Y70C5A.t1, Y71D11A.7, Y71H2AM.20, Y71H2AM.3, Y73B6BL.283, Y73B6BL.29, Y73B6BL.t1, Y73F8A.1165, Y75B12B.11, Y75B12B.12, Y75B12B.16, Y75B8A.23, Y75B8A.31, Y75B8A.49, Y7A9D.62, Y7A9D.63, Y7A9D.65, Y7A9D.t2, Y94H6A.3, Y94H6A.5, Y94H6A.t1, Y9C9A.111, yrn-1, ZC412.12,
ZC412.5, ZC412.t1, ZC412.t2, ZC449.10, ZC449.t1, ZC455.14, ZC455.t1, ZC477.3, ZC506.1, zen-4, zfp-3, zip-4, zipt-9, ZK1067.10, ZK1067.t1, ZK1127.6, ZK1321.4, ZK154.t2, ZK154.t3, ZK154.t4, ZK265.10, ZK265.11, ZK484.10, ZK484.9, ZK507.t1,
ZK546.18, ZK563.8, ZK563.t1, ZK622.4, ZK622.8, ZK622.t1, ZK643.9, ZK678.11, ZK678.t1, ZK678.t2, ZK678.t5, ZK688.5, ZK783.8, ZK783.t1, ZK792.10, ZK816.3, ZK816.8, ZK816.9, ZK822.t1, ZK829.13, ZK829.7, ZK899.10, ZK899.9, ZK899.t1, ZK970.11,
ZK994.7, ZK994.t2, ztf-7, zyg-11
